# aminodeoxychorismate synthase activity

Organism: Aspergillus nidulans FGSC A4
Source: Gene Ontology annotations
Aspect: molecular function
Evidence codes: IBA biological aspect of ancestor; IEA electronic annotation

Catalysis of the reaction: L-glutamine + chorismate = 4-amino-4-deoxychorismate + L-glutamate. It is composed of two enzymatic activities (which may be present on one or two polypeptides); the first is a glutaminase which yields ammonia from glutamine, releasing glutamate. The ammonia is used by the second activity which catalyzes the amination of chorismate to form 4-amino-4-deoxychorismate.

Genes annotated directly (1):
- pabaA: enables, IBA; IEA

Identifier: GO:0046820
Synonyms: 4-amino-4-deoxychorismate synthase activity
Parent terms: is a transaminase activity
